GO term: photosystem stoichiometry adjustment
Species: Arabidopsis thaliana
Database: Gene Ontology annotations
Description: Adjustment of Photosystem I/Photosystem II ratio in response to light conditions. The function of photosystem stoichiometry adjustment is to compensate for any deficiency in energy conversion at either photosystem I or photosystem II by increasing the quantity the photosystem that will otherwise become the rate-limiting to overall photosynthesis.
Identifier: GO:0080005
Parent terms: is a regulation of photosynthesis
Aspect: biological process
Evidence codes: IDA direct assay; IMP mutant phenotype

Genes annotated directly (3):
- TAP38 (thylakoid-associated phosphatase 38): acts upstream of or within, IMP PMID:20126264; IMP PMID:20176943
- SIGA (sigma factor A): involved in, IDA PMID:20498041
- CSK (chloroplast sensor kinase): acts upstream of or within, IMP PMID:18632566 | involved in, IMP PMID:22039472
